Organism: Homo sapiens
Source: GeneSigDB
Tissue: Prostate
Study organism: Human
Platform: affy_HG-U95Av2
Source paper: PMID 15892885, tableS1c1

Genes (92):
- CDC42EP4 (CDC42 effector protein 4)
- TGFB3 (transforming growth factor beta 3)
- NME1 (NME/NM23 nucleoside diphosphate kinase 1)
- UCK2 (uridine-cytidine kinase 2)
- CAV1 (caveolin 1)
- LARGE1 (LARGE xylosyl- and glucuronyltransferase 1)
- CAVIN1 (caveolae associated protein 1)
- LAGE3 (L antigen family member 3)
- SMARCD3 (SWI/SNF related BAF chromatin remodeling complex subunit D3)
- SLC25A10 (solute carrier family 25 member 10)
- TPM1 (tropomyosin 1)
- HMOX2 (heme oxygenase 2)
- MYO9B (myosin IXB)
- DPYSL3 (dihydropyrimidinase like 3)
- RPS7 (ribosomal protein S7)
- MXRA7 (matrix remodeling associated 7)
- OVOL2 (ovo like zinc finger 2)
- MARCKSL1 (MARCKS like 1)
- BCAM (basal cell adhesion molecule (Lutheran blood group))
- SND1 (staphylococcal nuclease and tudor domain containing 1)
- RPL27 (ribosomal protein L27)
- SIM2 (SIM bHLH transcription factor 2)
- RPS18 (ribosomal protein S18)
- FKBP4 (FKBP prolyl isomerase 4)
- FERMT2 (FERM domain containing kindlin 2)
- PKP3 (plakophilin 3)
- ANXA2 (annexin A2)
- APRT (adenine phosphoribosyltransferase)
- MYH11 (myosin heavy chain 11)
- DNPH1 (2'-deoxynucleoside 5'-phosphate N-hydrolase 1)
- SNORA64 (small nucleolar RNA, H/ACA box 64)
- MEN1 (menin 1)
- PYCR1 (pyrroline-5-carboxylate reductase 1)
- DUSP3 (dual specificity phosphatase 3)
- RACK1 (receptor for activated C kinase 1)
- MTX1 (metaxin 1)
- RPS17 (ribosomal protein S17)
- ALDH2 (aldehyde dehydrogenase 2 family member)
- DSTN (destrin, actin depolymerizing factor)
- ATXN2L (ataxin 2 like)
- NACC2 (NACC family member 2)
- _v_AdjNormal
- LDHB (lactate dehydrogenase B)
- ERBB3 (erb-b2 receptor tyrosine kinase 3)
- RP1-164F3.9
- SNORA62 (small nucleolar RNA, H/ACA box 62)
- ACY1 (aminoacylase 1)
- MSN (moesin)
- NPTN (neuroplastin)
- TLN1 (talin 1)
- GJA1 (gap junction protein alpha 1)
- RPL28 (ribosomal protein L28)
- CALM1 (calmodulin 1)
- LIMK2 (LIM domain kinase 2)
- CSRP1 (cysteine and glycine rich protein 1)
- RPLP0 (ribosomal protein lateral stalk subunit P0)
- PAFAH1B1 (platelet activating factor acetylhydrolase 1b regulatory subunit 1)
- LHFPL2 (LHFPL tetraspan subfamily member 2)
- RBPMS (RNA binding protein, mRNA processing factor)
- GJB1 (gap junction protein beta 1)
- ACTN1 (actinin alpha 1)
- SMPDL3B (sphingomyelin phosphodiesterase acid like 3B)
- CHRDL1 (chordin like 1)
- NME2 (NME/NM23 nucleoside diphosphate kinase 2)
- TACC1 (transforming acidic coiled-coil containing protein 1)
- MAP1LC3B (microtubule associated protein 1 light chain 3 beta)
- CNKSR1 (connector enhancer of kinase suppressor of Ras 1)
- SH3GLB1 (SH3 domain containing GRB2 like, endophilin B1)
- RGS10 (regulator of G protein signaling 10)
- EMP3 (epithelial membrane protein 3 (MAM blood group))
- RLIM (ring finger protein, LIM domain interacting)
- EIF4EBP3 (eukaryotic translation initiation factor 4E binding protein 3)
- RTL8C (retrotransposon Gag like 8C)
- MEIS2 (Meis homeobox 2)
- RPS28 (ribosomal protein S28)
- RPL29 (ribosomal protein L29)
- TTLL12 (tubulin tyrosine ligase like 12)
- RARRES2 (retinoic acid receptor responder 2)
- CBX7 (chromobox 7)
- TPM2 (tropomyosin 2)
- RAP1GAP (RAP1 GTPase activating protein)
- SYNM (synemin)
- FLNC (filamin C)
- TUBA1A (tubulin alpha 1a)
- H3-3A (H3.3 histone A)
- ARHGAP8 (Rho GTPase activating protein 8)
- IL6ST (interleukin 6 cytokine family signal transducer)
- PALLD (palladin, cytoskeletal associated protein)
- FAM168B (family with sequence similarity 168 member B)
- DDHD2 (DDHD domain containing 2)
- UAP1 (UDP-N-acetylglucosamine pyrophosphorylase 1)
- ZCCHC24 (zinc finger CCHC-type containing 24)

Signature: Prostate_Chandran05_101genes_Tumor
Additional File 1c: The fifty most up regulated and down regulated genes from the tumor v donor  tumor v adjacent normal and adjacent normal v donor comparison. Tumor v Adjacent Normal
